Organism: Homo sapiens
Source: miEAA, miRWalk GO mature

microRNAs (16):
hsa-let-7b-5p, hsa-let-7d-5p, hsa-miR-124-3p, hsa-miR-125b-5p, hsa-miR-148a-3p, hsa-miR-155-5p, hsa-miR-16-5p, hsa-miR-192-5p, hsa-miR-193b-3p, hsa-miR-204-5p, hsa-miR-21-5p, hsa-miR-215-5p, hsa-miR-24-3p, hsa-miR-615-3p, hsa-miR-744-3p, hsa-miR-92a-3p

microRNA set: GO0008608 attachment of spindle microtubules to kinetochore
